Organism: Schizosaccharomyces pombe
Source: Gene Ontology annotations
Aspect: cellular component
Evidence codes: IBA biological aspect of ancestor; IDA direct assay; IEA electronic annotation; IMP mutant phenotype

Genes annotated directly (10):
- mts4: part of, IDA PMID:21098295; IBA
- nas2: colocalizes with, IBA
- rpn10: part of, IMP PMID:22906049
- rpn2 (proteasome regulatory subunit Rpn2): part of, IDA PMID:21098295; IBA
- rpt1 (proteasome regulatory subunit Rpt1): part of, IDA PMID:21098295; IBA; IEA
- rpt2: part of, IDA PMID:21098295; IBA; IEA
- rpt3 (proteasome regulatory subunit Rpt3): part of, IDA PMID:21098295; IBA; IEA
- rpt4 (proteasome regulatory subunit Rpt4): part of, IDA PMID:21098295; IBA; IEA
- rpt5 (proteasome regulatory subunit Rpt5): part of, IDA PMID:21098295; IBA; IEA
- rpt6 (proteasome regulatory subunit Rpt6): part of, IDA PMID:21098295; IBA; IEA

GO term: proteasome regulatory particle, base subcomplex
The subcomplex of the proteasome regulatory particle that directly associates with the proteasome core complex.
Identifier: GO:0008540
Parent terms: is a protein-containing complex; part of proteasome regulatory particle
